Organism: Homo sapiens
Source: DSigDB
Evidence: Therapeutic Target Database

Antagonist (3):
HTR2A, HTR2B, HTR2C

Blocker (1):
CACNA1B

Compound: ritanserin
